release of sequestered calcium ion into cytosol
Caenorhabditis elegans, Gene Ontology annotations

The process in which calcium ions sequestered in the endoplasmic reticulum, Golgi apparatus or mitochondria are released into the cytosolic compartment.

Identifier: GO:0051209
Synonyms: cytosolic release of sequestered calcium ion (Ca2+); cytosolic release of stored calcium ion (Ca2+); release of stored calcium ion (Ca2+) into cytosol
Parent terms: is a calcium ion transmembrane import into cytosol
Child terms with annotated genes: calcium export from the mitochondrion (2)
Aspect: biological process
Evidence codes: IBA biological aspect of ancestor

Genes annotated directly: involved in, IBA (7):
egl-8, itr-1, plc-1, plc-2, plc-3, pll-1, unc-68

Further genes annotated to more specific terms (2):
K11H12.8, ncx-9
